DNA topoisomerase type II (double strand cut, ATP-hydrolyzing) complex
Rattus norvegicus, Gene Ontology annotations

Complex that possesses DNA topoisomerase II (double strand cut, ATP-hydrolyzing) activity.

Identifier: GO:0009330
Parent terms: is a catalytic complex
Aspect: cellular component
Evidence codes: IDA direct assay; IEA electronic annotation; ISO sequence orthology

Genes annotated directly (3):
- Spo11 (SPO11 initiator of meiotic double strand breaks): part of, ISO
- Top2a (DNA topoisomerase II alpha): part of, IDA PMID:11334111; ISO
- Top6bl (TOP6B like initiator of meiotic double strand breaks): part of, IEA; ISO
